# PYRIDOSTIGMINE

Organism: Homo sapiens
Source: Probes & Drugs

Targets (10):
- ACHE (acetylcholinesterase (Yt blood group)): inhibitor; biochemical pActivity 6.44; drug target
- BCHE (butyrylcholinesterase): inhibitor; biochemical pActivity 6.05
- CHRM1 (cholinergic receptor muscarinic 1): biochemical pActivity 7.2
- F10 (coagulation factor X): inhibitor
- GLA (galactosidase alpha): biochemical pActivity 5.0
- IMPA1 (inositol monophosphatase 1): biochemical pActivity 4.6
- LMNA (lamin A/C): biochemical pActivity 6.05
- NFO: biochemical pActivity 4.9
- RORC (RAR related orphan receptor C): biochemical pActivity 5.25
- TSHR (thyroid stimulating hormone receptor): biochemical pActivity 4.4
